Organism: Drosophila melanogaster
Source: FlyEnrichr library GO Biological Process 2018
Set type: genes annotated to a Gene Ontology biological process

Genes (13):
- AMPKalpha (AMP-activated protein kinase alpha subunit)
- dsh (dishevelled)
- fz (frizzled)
- mmy (mummy)
- pk (prickle)
- Rac1 (Rac1)
- raptor (raptor)
- Rheb (Ras homolog enriched in brain)
- S6k (Ribosomal protein S6 kinase)
- stan (starry night)
- mTor (mechanistic Target of rapamycin)
- Vang (Van Gogh)
- Wnt5 (Wnt oncogene analog 5)

Gene set: positive regulation of chemotaxis (GO:0050921)
